# dendrite regeneration (GO:0031104)

Organism: Homo sapiens
Source: miEAA, GO Annotations indirect mature

microRNAs (1):
hsa-miR-155-5p
